# Abnormal circulating vitamin E concentration

Organism: Homo sapiens
Source: Human Phenotype Ontology gene annotations

Concentration of vitamin E in the blood circulation outside of normal limits.

Genes with this phenotype in their diseases (1):
- CYP7A1 (cytochrome P450 family 7 subfamily A member 1): Hypercholesterolemia due to cholesterol 7alpha-hydroxylase deficiency (ORPHA:209902, frequent)

Further genes annotated to more specific terms (18):
- AKR1D1 (aldo-keto reductase family 1 member D1)
- AMACR (alpha-methylacyl-CoA racemase)
- APOB (apolipoprotein B)
- DNAJC21 (DnaJ heat shock protein family (Hsp40) member C21)
- DZIP1L (DAZ interacting zinc finger protein 1 like)
- EFL1 (elongation factor like GTPase 1)
- FOCAD (focadhesin)
- GBA2 (glucosylceramidase beta 2)
- GPR35 (G protein-coupled receptor 35)
- MST1 (macrophage stimulating 1)
- MTTP (microsomal triglyceride transfer protein)
- PKHD1 (PKHD1 ciliary IPT domain containing fibrocystin/polyductin)
- SBDS (SBDS ribosome maturation factor)
- SEMA4D (semaphorin 4D)
- SLC30A10 (solute carrier family 30 member 10)
- SLC51B (SLC51 subunit beta)
- TCF4 (transcription factor 4)
- TTPA (alpha tocopherol transfer protein)

Identifier: HP:0100514
Parent terms: is a Abnormal circulating vitamin concentration
Child terms with annotated genes: Decreased circulating vitamin E concentration (18)
